# SCML4 (Scm polycomb group protein like 4)

Organism: Homo sapiens
Source: ChEA3 tissue library, muscle
Content: genes co-expressed with the factor in samples of this tissue

Co-expressed genes (300):
RP1-274L7.4, GABRR3, ABCC13, GABRG1, HHLA1, ZNF355P, RP11-341D18.2, CSMD3, CTD-2311M21.2, AC105342.1, CNGB3, CYSLTR1, ANKRD36BP2, TBC1D8B, OR11A1, COL6A5, HTN1, GRAMD4P3, TMEM45A, MAB21L3, AMER2, BLOC1S6, LRTM3, MIPOL1, OPRM1,
CHIAP2, ANKRD20A3P, TDRD15, FOXD4L5, RP11-241F15.3, DCDC1, PPIAL4G, PCSK5, CCDC169, AC008565.1, KMO, CCDC122, LDHAL6CP, CFAP69, ASTN2, ZNF72BP, MGAT4D, MORC1, MORC4, ASB3, OR2H1, ANKRD20A8P, ANKRD31, CFAP54, CLLU1,
ROCK1P1, TOPAZ1, DYNAP, ATP5MGL, KLRD1, ODF2L, KPNA5, ZSCAN30, PARP15, REXO1L1P, WDPCP, FTO, SRD5A1, TRAPPC3L, CDH7, SLCO1A2, DLGAP2, PCDHA4, CFHR5, LRRK1, MUC7, PIWIL1, EFCAB6, GS1-54N10.1, SKINT1L,
SPATA31D5P, GRIN2B, RP11-626K17.5, SULT1B1, FAM241A, KYNU, XRCC2, UGT8, KCNV1, ORC4, INTU, KSR2, C18orf63, GRM5, MC2R, TMEM212, CYP46A1, FRK, ATP10B, ZNF519, ZC3H11D, ADGRG4, POTEC, ADAM7, USH2A,
SLC15A5, FSIP2, NME7, RP4-791C19.1, C1orf141, AL023806.1, ACSM2B, ABCA13, PACRGL, DSG4, AP002962.1, TBC1D32, ARHGAP42P5, GOLGA8CP, ST8SIA3, RFX4, GABRG3, RP11-749H20.3, OR4A14P, POU2AF1, ST18, EXD1, IGFL4, ZDHHC15, FAM228B,
RP11-1134I14.2, ADAM18, C4orf36, TCP10L3, DNAH7, FAM9B, ZNF804B, TESPA1, SUCLG2P4, RGS13, ZNF471, PLA2G4D, MTRFR, ACSM2A, CCDC125, NXNL2, FCRL5, RAD51AP2, CFAP65, RP11-536C10.3, USP17L11, REDIC1, SLC9A4, CCDC73, RP11-153M7.3,
HLA-DQA1, ADAM2, OFCC1, ACTR3BP2, SULT1C5P, CFHR4, GNRHR2, HRG, ZNF670-ZNF695, CYB5R4, TMPRSS3, NIBAN3, KIAA1328, IYD, MOBP, RGSL1, OPHN1, RP11-308D16.2, EPPIN, TCAF2, IQCF3, CDC27P1, NOS2P3, ADGRF1, RAB6C-AS1,
TENT5D, SFT2D2, CPN2, EYS, BNIP3P41, STK33, BAGE2, FAM135B, CIBAR2, PIK3C2G, VN2R3P, ARMC3, HTN3, ADH4, INO80C, AKR1B10P2, BOD1L2, TMCO5A, TEX9, UTS2B, XKR9, FCRL3, ARHGAP15, HTR2C, TRPC5,
GALR1, GRID2, PHKBP1, MGAT4C, RP11-407P18.1, SHISA9, BRS3, ANKRD30BP2, XKR4, VN1R7P, UGT2A1, PGBD2, RPAP2, SSX6P, GALNTL5, ABHD12B, AC008132.13, SLFN12L, UNC80, RP11-313J2.1, TAF1L, GOLGA8F, HYDIN, DACH2, HAUS6P2,
TCTN1, ATP9B, GLIPR1L2, ATP5F1AP10, TTLL9, B4GALNT2, CCDC30, CCDC144A, DELEC1, OR4F17, GSTO2, SCN1A, SERPINI2, WTIP, RP11-574M7.1, ELAVL4, SCD5, C8orf34, MTCO1P1, ZKSCAN3, SPEF2, LCLAT1, STPG2, CYP3A5, RP11-448K10.1,
CALB1, WHAMMP2, CCDC148, GABRA1, SLC6A14, CLN5, GXYLT1P3, AC073065.3, SPC25, SALL1P1, SVOPL, C4BPB, SLC17A3, GLYATL1, B3GAT1, EFHC1, ADAMTSL3, SLC27A5, TOGARAM2, RP11-153I24.5, TPH2, AC008072.1, FAM111B, CDKL5, RP11-526D8.7,
NOPCHAP1, SCGB3A2, SPATA6L, RASEF, FCRL4, FBXO24, EFCAB3, ZNF480, GRM4, FGF13, CDC27P3, AP000705.8, SSX3, FBXO15, SRRM4, CHMP1B2P, ANKEF1, C12orf76, MYT1L, NTRK3, DNAH6, RP11-342F21.1, SAGE4P, SLC19A4P, SHC4
